protein-cysteine S-myristoyltransferase activity
Sus scrofa, Gene Ontology annotations

Catalysis of the transfer of a myristoyl (systematic name, tetradecanoyl) group to a sulfur atom on a cysteine residue of a protein molecule in the reaction: tetradecanoyl-CoA + L-cysteinyl-[protein] = CoA + S-tetradecanoyl-L-cysteinyl-[protein].

Identifier: GO:0019705
Parent terms: is a myristoyltransferase activity; is a protein-cysteine S-acyltransferase activity
Aspect: molecular function
Evidence codes: IEA electronic annotation

Genes annotated directly (1):
- ZDHHC2 (zinc finger DHHC-type palmitoyltransferase 2): enables, IEA
